Kinase: CSNK1G3 (casein kinase 1 gamma 3)
Organism: Homo sapiens
Source: PTMsigDB
Category: kinase substrate sites from in vitro kinase-to-phosphosite screens

Substrates and sites (66):
- VIM (vimentin): S214
- LSM14A (LSM14A mRNA processing body assembly factor): S333
- ANXA5 (annexin A5): S37
- CEP97 (centrosomal protein 97): T502
- BTF3 (basic transcription factor 3): S201
- SAP30BP (SAP30 binding protein): S52
- PDIA3 (protein disulfide isomerase family A member 3): S474
- EDC4 (enhancer of mRNA decapping 4): S887
- DPF2 (double PHD fingers 2): S142
- SLK (STE20 like kinase): S446
- ATP5F1A (ATP synthase F1 subunit alpha): S53
- TOPBP1 (DNA topoisomerase II binding protein 1): S492
- GRIPAP1 (GRIP1 associated protein 1): S635; S637
- HSP90AB1 (heat shock protein 90 alpha family class B member 1): S718
- EPRS1 (glutamyl-prolyl-tRNA synthetase 1): S825
- EIF2S2 (eukaryotic translation initiation factor 2 subunit beta): S158
- CLNS1A (chloride nucleotide-sensitive channel 1A): S102
- ARHGDIA (Rho GDP dissociation inhibitor alpha): S24
- CCT8 (chaperonin containing TCP1 subunit 8): S143
- PDXDC1 (pyridoxal dependent decarboxylase domain containing 1): S631
- ATP1A1 (ATPase Na+/K+ transporting subunit alpha 1): S217
- EIF3J (eukaryotic translation initiation factor 3 subunit J): S20
- NUCKS1 (nuclear casein kinase and cyclin dependent kinase substrate 1): S132
- ATXN2L (ataxin 2 like): S273
- ILF3 (interleukin enhancer binding factor 3): T188
- H1-2 (H1.2 linker histone, cluster member): S2; T4
- ANXA1 (annexin A1): S170
- NUP214 (nucleoporin 214): S978
- TJP1 (tight junction protein 1): S985
- MAPK1IP1L (mitogen-activated protein kinase 1 interacting protein 1 like): S6
- ARFGAP1 (ARF GTPase activating protein 1): S174
- MDH1 (malate dehydrogenase 1): S243
- PRP4K (pre-mRNA processing factor kinase PRP4K): S8
- ITPA (inosine triphosphatase): S53
- IMPDH2 (inosine monophosphate dehydrogenase 2): S505
- SET (SET nuclear proto-oncogene): S108
- CLTC (clathrin heavy chain): S1494
- AKAP8 (A-kinase anchoring protein 8): S685
- RPS3 (ribosomal protein S3): S35
- SPEN (spen family transcriptional repressor): S96
- LARP1 (La ribonucleoprotein 1, translational regulator): S554
- PLIN3 (perilipin 3): S205; T204
- CPS1 (carbamoyl-phosphate synthase 1): S1021
- H7BZJ3: S1
- EIF5B (eukaryotic translation initiation factor 5B): S66; S222
- PRRC2C (proline rich coiled-coil 2C): S1246; S1249
- HSP90AA1 (heat shock protein 90 alpha family class A member 1): S726; S476; T725
- ESF1 (ESF1 nucleolar pre-rRNA processing protein): S79; S82
- NUP153 (nucleoporin 153): S182
- C1QBP (complement C1q binding protein): S205
- ZRANB2 (zinc finger RANBP2-type containing 2): S153
- SRRM2 (serine/arginine repetitive matrix 2): S1150
- NOLC1 (nucleolar and coiled-body phosphoprotein 1): S638
- WDR44 (WD repeat domain 44): S199
- STRN (striatin): S217
- CSNK1G3 (casein kinase 1 gamma 3): S31; S32; S34; S344; S345; T29
- PDCD4 (programmed cell death 4): S78
- VCP (valosin containing protein): S13; S37
- EIF4EBP1 (eukaryotic translation initiation factor 4E binding protein 1): S112
- ZC3H15 (zinc finger CCCH-type containing 15): S231
- LTA4H (leukotriene A4 hydrolase): S216
- NHSL3 (NHS like 3): S93; S96
- MCM6 (minichromosome maintenance complex component 6): S268; S271
- RPS27A (ribosomal protein S27a): T55
- MYH10 (myosin heavy chain 10): S1013
- SUB1 (SUB1 regulator of transcription): S19
